Set: Interleukin 1 IL 1 Structural Pathway WP2637
Species: Homo sapiens
Database: Enrichr library WikiPathway 2023 Human
Set type: genes taking part in a curated pathway
Resource: https://www.wikipathways.org/

Genes (47):
- TAB2 (TGF-beta activated kinase 1 (MAP3K7) binding protein 2)
- MAPK14 (mitogen-activated protein kinase 14)
- TAB3 (TGF-beta activated kinase 1 (MAP3K7) binding protein 3)
- MAPK11 (mitogen-activated protein kinase 11)
- MAP2K6 (mitogen-activated protein kinase kinase 6)
- MAPK9 (mitogen-activated protein kinase 9)
- IRAK4 (interleukin 1 receptor associated kinase 4)
- MAP3K7 (mitogen-activated protein kinase kinase kinase 7)
- MBP (myelin basic protein)
- NFKBIB (NFKB inhibitor beta)
- IL1A (interleukin 1 alpha)
- IRAK2 (interleukin 1 receptor associated kinase 2)
- SAFB (scaffold attachment factor B)
- MKNK1 (MAPK interacting serine/threonine kinase 1)
- NFKB1 (nuclear factor kappa B subunit 1)
- TAB1 (TGF-beta activated kinase 1 (MAP3K7) binding protein 1)
- MAP2K4 (mitogen-activated protein kinase kinase 4)
- CHUK (component of inhibitor of nuclear factor kappa B kinase complex)
- TOLLIP (toll interacting protein)
- IL1R1 (interleukin 1 receptor type 1)
- TRAF6 (TNF receptor associated factor 6)
- ELK1 (ETS transcription factor ELK1)
- MAPKAPK2 (MAPK activated protein kinase 2)
- MKNK2 (MAPK interacting serine/threonine kinase 2)
- ATF2 (activating transcription factor 2)
- MAP2K7 (mitogen-activated protein kinase kinase 7)
- MAPK3 (mitogen-activated protein kinase 3)
- MAPK8 (mitogen-activated protein kinase 8)
- MAP3K8 (mitogen-activated protein kinase kinase kinase 8)
- IL1RAP (interleukin 1 receptor accessory protein)
- IKBKB (inhibitor of nuclear factor kappa B kinase subunit beta)
- FOS (Fos proto-oncogene, AP-1 transcription factor subunit)
- MAP2K1 (mitogen-activated protein kinase kinase 1)
- IRAK1 (interleukin 1 receptor associated kinase 1)
- MAP2K3 (mitogen-activated protein kinase kinase 3)
- MYD88 (MYD88 innate immune signal transduction adaptor)
- MAP2K2 (mitogen-activated protein kinase kinase 2)
- IRF7 (interferon regulatory factor 7)
- TANK (TRAF family member associated NFKB activator)
- MAP3K1 (mitogen-activated protein kinase kinase kinase 1)
- MAPK1 (mitogen-activated protein kinase 1)
- MAPK10 (mitogen-activated protein kinase 10)
- RELA (RELA proto-oncogene, NF-kB subunit)
- EIF4E (eukaryotic translation initiation factor 4E)
- NFKBIA (NFKB inhibitor alpha)
- RPS6KA5 (ribosomal protein S6 kinase A5)
- MAP3K14 (mitogen-activated protein kinase kinase kinase 14)
